# YD-38

Organism: Homo sapiens
Source: Enrichr library DepMap WG CRISPR Screens Broad CellLines 2019
Set type: genes whose CRISPR knockout reduces the fitness of a cancer cell line
Resource: https://depmap.org/

Genes (336):
SACK1C, COMMD8, TAF5L, TMEM165, PLCB3, BECN1, PSAT1, SH3YL1, CDC42SE1, UBE4B, GRHL2, SOX10, PFDN4, STN1, POLR1G, H3-3B, ITCH, RPUSD4, EML2-AS1, NPIPB5, TBC1D28, WDR48, TAF6L, IPO5, SNRPB2,
HS6ST1, MRPL44, MEX3A, TAF13, TRIM54, STRA13, LRRC15, MED16, SLC35B2, PIGX, TEAD3, RFWD3, GOLGA6L6, PCNX3, VPS4B, MAP4K2, GPATCH1, MRPL23, LCMT1, RBX1, EIPR1, DIDO1, CCND2, DDN, C3orf38,
MEN1, DNAJC21, KMT5A, WDR83OS, TRUB2, MSL1, TRMT6, MED25, RAB7A, PGM3, ABT1, MAP3K11, NFKB2, SLBP, RAB4A, TRMT61A, ATXN7L3, POLG, GOLGA8M, VPS16, THUMPD1, TM2D1, ZNF469, RRAGC, KCNK12,
SUDS3, ACACA, SCAND1, VPS36, CTBP2, PTCD1, PABIR1, SPNS1, LTB4R2, KRAS, SLC3A2, RNASEH2A, ZBTB7B, TSSK6, ATG2A, ZNF100, EEF1E1, MED15, MAPK14, OPA1, MMP24, EGR4, KMT2D, SPAG4, FBXO28,
H2AC18, FCGR1BP, ENTREP3, SPTSSA, ENKD1, COG7, MRPL46, CARM1, NAA40, WASHC5, RBM4, MEMO1, GTF2H2, TM2D2, C16orf86, RALGPS1, SNRPA, FANCD2, GPHRA, DPPA5, CST3, KIF18B, H2BC10, INTS12, DDI2,
PKNOX1, COG6, DPM1, PIK3CA, KIF22, PLEKHB1, SMARCA5, CAPN5, METTL23, KCNK4, USP32, USP17L5, PDCD6IP, TASP1, ANKFY1, RRAGA, NSRP1, MAEA, MRPS18C, IRF1, UBE2C, DAXX, CCDC6, UAP1, CCNC,
BBLN, ABCD4, MYO18B, H1-4, PACS2, OGFOD1, CBLN1, CEBPB, SNX32, YJEFN3, TADA1, SDF2L1, COX10, RBSN, NPM3, RPIA, CTU1, PALB2, DCPS, TEF, NGLY1, ZC3H13, MED24, DNAJC2, GPI,
GPAT2, ZNF24, SYT15, TPBGL, EPC1, TUBD1, UBE2K, ZNF622, ADAR, FAM219A, UBE2J2, SV2A, MACROD1, PYGM, ZNHIT1, TP63, LIG3, MRPS28, ACD, RELA, SREBF1, DPM3, KRTAP5-1, ABCG1, TRAF2,
ADCY3, FSAF1, RAB10, CACNA1G, SHC1, ZFR, DPY30, ZFP36L2, LIMS1, H2BC18, FBXW12, CYFIP1, DERL2, TYMS, PBRM1, RPL26L1, ALG8, CRIPT, MED23, SUPT20H, VPS45, VPS52, OR4N2, MYL9, DNAJB13,
LST1, TENT4B, XPOT, MEAF6, STUB1, MRPS30, VPS54, BORCS7, ENSA, RNF115, CPNE1, DOLPP1, KCTD21, GANAB, DNAJB6, CYP26C1, FTH1, AGAP2, SPDYC, DPF2, NCOA5, ARHGEF7, GOLGA4, FANCF, ACTR5,
TYW1B, CD2BP2, ACLY, ATP1B3, CEP250, PTDSS1, SCYL1, C19orf67, SERF2, ELOF1, TRIR, WDR54, CERS2, RHBDF1, SYNPO2L, RCOR2, PMM2, ESRRA, RASGRP2, CDK13, PDS5A, SOS1, RAD1, ALG6, MAP6,
FASN, TLCD1, ZNF638, SSR2, VPS37C, DNMT1, MYH7B, DDRGK1, EIF3J, SMG8, CENPP, KRTCAP2, FBXO42, UBE3D, ERCC4, MYO9B, ZNFX1, UPF3A, FABP5, WWTR1, MRPL22, RPRD2, XRCC1, DNM1, SOCS3,
OR7G2, HNRNPD, TADA2B, CASC3, TWF1, LIN37, PROCA1, INO80B, UXS1, SYNCRIP, ZNRD2, CLPS, GATAD2A, SPACA3, PEX26, EFR3A, CNBD2, C8orf33, H2BC15, HSPA13, SLC2A1, NCOA4, ASIP, TMEM41B, WASHC3,
ZC3H11A, TVP23C, OST4, ST20, TFG, INS, CYB5B, CEP55, VPS4A, GPR61, EAF1
